Organism: Homo sapiens
Source: Human Reference Atlas ASCT+B tables
Organ: peripheral nervous system
References: Kokubun (2019) http://dx.doi.org/10.1016/j.tice.2019.04.006; http://dx.doi.org/10.1016/j.tice.2019.04.006

Protein markers (1):
DBH

Cell type: middle cervical ganglion DBH neuron, peripheral nervous system
Located in: middle cervical ganglion
